# Oculomotor apraxia Cogan type

Organism: Homo sapiens
Source: Enrichr library Rare Diseases AutoRIF Gene Lists
Set type: genes associated with a disease
Resource: https://amp.pharm.mssm.edu/geneshot/

Genes (43):
POLE TNF BCR CD2 CXCR4 BRCA1 BOLL NPHP4 CCL5 APTX RAD51 CXCL12 CPLANE1 CEACAM5 XRCC1 CC2D2A MKI67 FAS CCR3 CCL17 CCR4 CTLA4 DNAJC19 NPHP1 PARP1
MAL IL2 PRKN IL10 ATR CCL11 CCL22 CCR5 PNKP BCL2L1 FASLG SETX CD28 SRC NPHP3 IL13 CD4 SYNJ1
